Organism: Mus musculus
Source: miEAA, miRPathDB GO Molecular function mature

microRNAs (14):
mmu-miR-135a-5p, mmu-miR-135b-5p, mmu-miR-1a-3p, mmu-miR-206-3p, mmu-miR-222-3p, mmu-miR-23a-3p, mmu-miR-23b-3p, mmu-miR-34c-5p, mmu-miR-449a-5p, mmu-miR-449b, mmu-miR-449c-5p, mmu-miR-511-5p, mmu-miR-532-5p, mmu-miR-582-5p

microRNA set: core promoter binding
